GO term: neuropeptide receptor activity
Species: Rattus norvegicus
Database: Gene Ontology annotations
Description: Combining with a neuropeptide to initiate a change in cell activity.
Identifier: GO:0008188
Parent terms: is a G protein-coupled peptide receptor activity
Child terms with annotated genes: neuromedin U receptor activity (2); bombesin receptor activity (3); galanin receptor activity (6); corticotropin receptor activity (5); beta-endorphin receptor activity (1); neuropeptide Y receptor activity (11); somatostatin receptor activity (5); tachykinin receptor activity (3); G protein-coupled neurotensin receptor activity (3); L-DOPA receptor activity (1)
Aspect: molecular function
Evidence codes: IBA biological aspect of ancestor; IDA direct assay; IEA electronic annotation; IPI physical interaction; ISO sequence orthology; ISS sequence or structural similarity

Genes annotated directly (16):
- Gpr139 (G protein-coupled receptor 139): enables, IEA; ISO
- Gpr171 (G protein-coupled receptor 171): enables, ISS; IEA; ISO
- Gpr37 (G protein-coupled receptor 37): enables, IEA; ISO
- Gpr83 (G protein-coupled receptor 83): enables, IBA; ISO
- Grpr (gastrin releasing peptide receptor): enables, ISS; IBA; IEA; ISO
- Kiss1r (KISS1 receptor): enables, IBA; ISO
- Mrgprx3 (MAS related GPR family member X3): enables, ISO
- Nmbr (neuromedin B receptor): enables, IPI with Nmb PMID:1848080; IBA
- Nmur1 (neuromedin U receptor 1): enables, IBA; IEA; ISO
- Nmur2 (neuromedin U receptor 2): enables, IDA PMID:10894543; IBA; IEA; ISO
- Npbwr1 (neuropeptides B and W receptor 1): enables, IEA
- Npffr1 (neuropeptide FF receptor 1): enables, IDA PMID:11025660; IEA; ISO
- Npffr2 (neuropeptide FF receptor 2): enables, IEA; ISO
- Npsr1 (neuropeptide S receptor 1): enables, IEA; ISS; IBA; ISO
- Npy1r (neuropeptide Y receptor Y1): enables, ISO
- Npy2r (neuropeptide Y receptor Y2): enables, ISO

Genes annotated directly: enables, IBA (4):
- Prlhr (prolactin releasing hormone receptor)
- Cckbr (cholecystokinin B receptor)
- Brs3 (bombesin receptor subtype 3)
- Gpr165 (G protein-coupled receptor 165)

Further genes annotated to more specific terms (31):
Cysltr1, Cysltr2, Gal, Galr1, Galr2, Galr3, Gpr143, Mc1r, Mc2r, Mc3r, Mc4r, Mc5r, Npy4r, Npy5r, Ntsr1, Ntsr2, Oprm1, Pgr15l, Prokr1, Prokr2, Qrfpr, Qrfprl, Sort1, Sstr1, Sstr2,
Sstr3, Sstr4, Sstr5, Tacr1, Tacr2, Tacr3
